# glucosylceramide catabolic process

Organism: Danio rerio
Source: Gene Ontology annotations
Aspect: biological process
Evidence codes: IBA biological aspect of ancestor; IEA electronic annotation; IGI genetic interaction; IMP mutant phenotype

The chemical reactions and pathways resulting in the breakdown of glucosylceramides, any compound formed by the replacement of the glycosidic hydroxyl group of a cyclic form of glucose by a ceramide group.

Genes annotated directly (2):
- gba1 (glucosylceramidase beta 1): acts upstream of or within, IGI with ZFIN:ZDB-GENO-230607-2 PMID:35315333; IMP PMID:35315333 | involved in, IBA; IEA
- gba2 (glucosylceramidase beta 2): involved in, IEA

Identifier: GO:0006680
Synonyms: glucosylceramide breakdown; glucosylceramide catabolism; glucosylceramide degradation
Parent terms: is a glucosylceramide metabolic process; is a glycosylceramide catabolic process
